Organism: Homo sapiens
Source: DisGeNET, all sources
Class: Congenital Abnormality

Score 0.3 or more (5):
- ACVR2B (activin A receptor type 2B)
- GDF1 (growth differentiation factor 1)
- CRIPTO (cripto, EGF-CFC family member)
- LEFTY2 (left-right determination factor 2)
- MMP21 (matrix metallopeptidase 21)

Score 0.1 to 0.3 (2):
- CFC1 (cryptic, EGF-CFC family member 1)
- CFC1B (cryptic, EGF-CFC family member 1B)

Disease: Polysplenia Syndrome
UMLS: C0265357
